Organism: Homo sapiens
Source: Enrichr library Rummagene signatures
Set type: gene sets mined from supplementary tables of open-access papers
Resource: https://rummagene.com/

Labelled down (273):
ABCA8 ABCC6 ACP7 ADAMTS3 ADCY10 ADSS1 AK7 AKAP5 ANKDD1B ANTXR2 ANXA5 ARAP2 ARMH1 ARRDC2 ASB2 ASB5 ASPA ATF2 ATP23 ATP6V1C2 ATXN7L3B BAZ1A BCL2L11 BMP4 BPIFC
BTF3L4 BTG2 CA10 CABCOCO1 CASP1 CASP6 CCDC181 CCDC185 CCDC190 CCL4 CCL4L1 CCL4L2 CCNA2 CCNY CCSAP CDH24 CDH26 CECR2 CHRNB1 CISD1 CLIP1 COL11A1 COL14A1 COL15A1 COL5A1
COL5A2 CREB3L3 CRIM1 CRYZ CSRP2 CXXC5 DCAF4 DCAF4L1 DCAF4L2 DCLK3 DENND3 DLC1 DNAI3 DOCK5 DPF3 DPH5 DRC1 DRC7 DUSP16 DYRK4 ECE1 ECRG4 EEF1AKMT1 EFEMP1 ELOVL2
ENPP2 ENPP5 EPHA5 ERICH2 EVI5 EVPL F2 FAM170A FANCA FERMT1 FKBP5 FOXO1 FSTL1 FYCO1 G0S2 GDPD1 GET1 GLT1D1 GMPR GPC4 H2BC13 HEG1 HEPH HNRNPA0 HNRNPUL2
HPN HS3ST1 HS6ST3 HSPB6 HTATIP2 HYCC1 ID4 IFNE IGDCC4 IL12RB2 IL20RA INF2 IRS2 ITGA4 ITPKA JMJD7-PLA2G4B KCNA1 KCNN3 KCTD12 KHK KIF7 KLHL4 KLHL40 KRT17 LAMA1
LAMA3 LAMB2 LAMB3 LAPTM4A LCP2 LIN7C LRIG1 LRP4 LRRC61 LRTM3 LSM3 LYRM4 LZTS1 MAG MAP3K19 MAP3K20 MAP7D3 MCUB MEGF10 MEIS2 MLLT11 MME MMEL1 MMP21 MN1
MPC2 MRTO4 MT-CYB MTFR2 MVB12B MYCBPAP NBR1 NDUFA1 NDUFB2 NECAB1 NET1 NOD1 NRG4 NUAK2 OAS3 OGFRL1 OPALIN OPLAH ORC6 PADI2 PAG1 PARP4 PCBD2 PDE9A PHF6
PLA2G4B PLCG2 PLCXD2 PLEKHG1 PLEKHH2 PLEKHM3 PLIN1 PLK4 PLXNB3 PMP2 PNLDC1 PNPLA3 PODN POU3F3 PPIL6 PPP1R13L PRAG1 PREX1 PROP1 PTCHD1 PTEN PTHLH PTMA PTPN3 PUDP
PYCR1 RASSF3 RBM4B RCVRN RGS22 RHOB RNF38 RPA1 RPL35A RSPH10B RSPH10B2 RSPO2 RTL9 RWDD4 RXFP1 S100A1 SAE1 SAMSN1 SCUBE1 SENP3 SERPINB1 SEZ6L SHROOM1 SHROOM4 SKIDA1
SLFNL1 SLITRK5 SMAD3 SMAD9 SMIM13 SMOC1 SMPD2 SOSTDC1 SOWAHA SPARC SPATA45 SPON1 SRL SRR ST18 STC2 SWAP70 SYDE2 TAFA1 TDRD12 TEF TGM3 TNS3 TP53I11 TRMT10B
TSHZ2 TTC32 TXN2 UBE2L3 UBE2L5 UBE2Q2 UNC5B WDR3 YAF2 ZBTB7C ZCCHC24 ZDHHC1 ZFHX3 ZNF107 ZNF185 ZNF208 ZNF354C ZNF566 ZNF704 ZNF729 ZNF91 ZNF99 ZWINT

Gene list: PMC7668098-pnas.2011884117.sd12.xlsx-downregulated DE genes-GABA RNA Hu-down-DE Genes
Study: PMC7668098
